Organism: Homo sapiens
Source: Alliance of Genome Resources disease annotations
Evidence codes: IAGP association of genotype and phenotype

Associated genes (1):
- HTR2A (5-hydroxytryptamine receptor 2A): implicated, IAGP PMID:11842624

Disease: alcoholic psychosis
An alcohol-induced mental disorder involving prominent hallucinations and delusions occurring during or shortly after acute alcohol intoxication or withdrawal.
Identifier: DOID:252
Synonyms: alcoholic psychoses
Parent terms: is a alcohol-induced mental disorder
